Organism: Rattus norvegicus
Source: Gene Ontology annotations
Aspect: biological process
Evidence codes: IEA electronic annotation; ISO sequence orthology; ISS sequence or structural similarity

Genes annotated directly (3):
- Dctd (dCMP deaminase): involved in, ISS; ISO
- Dnph1 (2'-deoxynucleoside 5'-phosphate N-hydrolase 1): involved in, ISS; IEA; ISO
- Qng1 (Q-nucleotide N-glycosylase 1): involved in, IEA; ISO

Further genes annotated to more specific terms (4):
Adk Aprt Pgm2 Hprt1

GO term: nucleoside salvage
Any process which produces a nucleotide, a nucleobase linked to either beta-D-ribofuranose (ribonucleoside) or 2-deoxy-beta-D-ribofuranose (a deoxyribonucleotide), from derivatives of it without de novo synthesis.
Identifier: GO:0043174
Parent terms: is a nucleoside biosynthetic process; is a metabolic compound salvage
Child terms with annotated genes: purine ribonucleoside salvage (4)
